# regulation of TORC2 signaling (GO:1903939)

Organism: Homo sapiens
Source: miEAA, GO Annotations indirect mature

microRNAs (1):
hsa-let-7b-5p
